# Natural killer cell, Lung, Lung Cancer

Organism: Mus musculus
Source: CellMarker 2.0
Tissue: Lung
Condition: Lung Cancer

Marker genes (2):
- Ptprc (protein tyrosine phosphatase receptor type C): experiment (PMID 35145525)
- Klrb1c (killer cell lectin-like receptor subfamily B member 1C): reported as NK1.1; experiment (PMID 35145525)

Cell Ontology: CL:0000623
Papers: Picturing of the Lung Tumor Cellular Composition by Multispectral Flow Cytometry. Frontiers in immunology 2022 (PMID 35145525)
